Disease: Charcot-Marie-Tooth disease dominant intermediate E
Species: Caenorhabditis elegans
Database: Alliance of Genome Resources disease annotations
Description: A Charcot-Marie-Tooth disease intermediate type that has material basis in heterozygous mutation in the INF2 gene on chromosome 14q32.
Identifier: DOID:0110205
Synonyms: autosomal dominant intermediate Charcot-Marie-Tooth disease type E; Charcot-Marie-Tooth disease-nephropathy syndrome; CHARCOT-MARIE-TOOTH NEUROPATHY WITH FOCAL SEGMENTAL GLOMERULONEPHRITIS; CMTDIE
Parent terms: is a Charcot-Marie-Tooth disease intermediate type; is a autosomal dominant disease
Evidence codes: IEA electronic annotation

Associated genes (1):
- exc-6 (Excretory canal abnormal protein 6): implicated via orthology, IEA based on form3 (Dme)
